Organism: Schizosaccharomyces pombe
Source: Gene Ontology annotations
Aspect: molecular function
Evidence codes: IDA direct assay

Genes annotated directly (1):
- dis1: enables, IDA (part of plus-end specific microtubule depolymerization) PMID:36435910

Further genes annotated to more specific terms (2):
knk1 spg4

GO term: microtubule destabilizing activity
A protein-containing complex destabilizing activity that promotes microtubule catastrophe (transition from microtubule growth to microtubule shrinkage).
Identifier: GO:0170060
Parent terms: is a protein-containing complex destabilizing activity
Child terms with annotated genes: microtubule severing ATPase activity (2)
